Monocyte derived dendritic cell, Pancreas, Pancreatic Ductal Adenocarcinoma
Homo sapiens, CellMarker 2.0

Papers: Sialic acids in pancreatic cancer cells drive tumour-associated macrophage differentiation via the Siglec receptors Siglec-7 and Siglec-9. Nature communications 2021 (PMID 33627655)
Tissue: Pancreas
Condition: Pancreatic Ductal Adenocarcinoma

Marker genes (5):
- CD1C (CD1c molecule): experiment (PMID 33627655)
- HLA: experiment (PMID 33627655)
- CD1E (CD1e molecule): experiment (PMID 33627655)
- CLEC10A (C-type lectin domain containing 10A): experiment (PMID 33627655)
- FCER1A (Fc epsilon receptor Ia): experiment (PMID 33627655)
